Organism: Homo sapiens
Source: Harmonizome dataset HPO Gene-Disease Associations
Set type: phenotype
Association: gene-phenotype associations by mapping disease genes to disease phenotypes
Measurement: association by data aggregation

Genes (66):
A2ML1 ACTG2 ATP7A B3GALT6 B3GLCT B4GALT7 BRAF CANT1 CD96 CDKN1C CHRM3 CHRNG CHST14 COL3A1 COLEC11 CYP27B1 DIS3L2 DUOX2 DUOXA2 EZH2 FBN1 FLNB FOXE1 GNPTAB GPC3
GPC4 H19 HESX1 INSR IYD KAT6B KCNQ1OT1 KRAS LHX3 LHX4 MANBA MAP2K2 MCOLN1 NF1 NKX2-1 NKX2-5 NRAS NSD1 PAX8 PORCN POU1F1 PROP1 PTPN11 RAF1 RIT1
RMRP SKI SLC26A4 SLC5A5 SNAP29 SOS1 TG THRA THRB TNXB TPO TRHR TSHB TSHR VDR XYLT1

Gene list: abnormality of the abdominal musculature
An abnormality of the abdominal musculature. (Human Phenotype Ontology, HP_0010991)
Link: http://compbio.charite.de/hpoweb/showterm?id=HP:0010991
